Organism: Homo sapiens
Source: Harmonizome dataset GO Biological Process Annotations 2023
Set type: biological process
Association: gene-biological process associations from curated gene annotations
Measurement: association by literature curation

Genes (9):
- PFKM (phosphofructokinase, muscle)
- TIGAR (TP53 induced glycolysis regulatory phosphatase)
- ALDOC (aldolase, fructose-bisphosphate C)
- FBP1 (fructose-bisphosphatase 1)
- ALDOB (aldolase, fructose-bisphosphate B)
- PFKP (phosphofructokinase, platelet)
- ALDOA (aldolase, fructose-bisphosphate A)
- PFKL (phosphofructokinase, liver type)
- KHSRP (KH-type splicing regulatory protein)

Gene list: fructose 1,6-bisphosphate metabolic process
The chemical reactions and pathways involving fructose 1,6-bisphosphate, also known as FBP. The D enantiomer is a metabolic intermediate in glycolysis and gluconeogenesis. (Gene Ontology, GO_0030388)
Link: http://amigo.geneontology.org/amigo/term/GO_0030388
